# superficial stratum of r6BI

Organism: Mus musculus
Source: Enrichr library Allen Brain Atlas
Set type: genes expressed above or below the brain average in a brain structure
Resource: http://www.brain-map.org/

Up-regulated or higher (301):
Abhd10, Acot8, Actl7b, Actr5, Adamts10, Agr2, Aicda, Aif1, Aknad1, Aldh1a3, Alx1, Ankrd44, Apob, Arhgap42, Arl13a, Arpc1b, Asnsd1, Atp1b4, Atpaf2, Avpr1a, Awat1, Banf2, Bend3, Best2, Birc3,
Bnipl, Bpifb4, Brca2, Btnl9, C10ORF62, C14ORF2, C16ORF78, C19ORF18, C19ORF47, C1ORF68, C1ORF74, C9ORF64, C9ORF85, C9ORF9, Cacng1, Casp8ap2, Cast, Cav1, Ccdc125, Ccdc38, Ccl17, Ccne2, Ccs, Cd3e, Cd93,
Cda, Cdc25a, Cdc42ep5, Cdkl1, Cenpq, Cfap68, Chrnb3, CHST6, Cideb, Clpx, Cnga2, Cnn1, Ccr4, Cnot6, Cog8, Col6a6, Cpxm1, Crbn, Cryba4, Ctf1, Ctrl, Cyp7a1, Cyth2, Dcaf10, Ddb2, Dmac2l,
Dnaaf19, Dnase1, Dram2, Dsc2, Dus4l, Dusp2, Dytn, Egf, Ehmt1, Eif4a3, Eif4ebp3, Elf4, Eml6, Ephb4, Fam170b, Fan1, Fbxl7, Fbxo17, Foxa3, Frg1, Frs3, Fsip2, Galc, Galnt1, Galntl5,
Gbx2, Ghrhr, Gigyf2, Gngt1, Gphb5, Gpr45, Gpr82, Gramd2b, Grin3b, Gsx2, Gtse1, Ppox, Hdac10, Herc6, Hlx, Hmgb4, Hmx1, Hoxd10, Hpx, Hspa12b, Igf1, Il1b, Il4i1, Il6ra, Inhbc,
Irak1bp1, Irak3, Irf7, Isoc1, Itpr3, Katna1, Kcnmb2, Kctd5, KIAA1324L, Klf2, Klhl15, Klhl25, Kpna7, Krcc1, Lad1, Letm2, LOC730159, Lpxn, Lrp2, Lrp2bp, Lypd4, Lysmd3, Mast4, Mcam, Mcm3,
Mcm6, Mgp, Mitf, Mki67, Mmp3, Mospd3, Mrgpre, Msh2, Msh5, Muc20, Myf5, Myh7, Myo6, Ndst2, Nfatc3, Nhlh1, Nipal4, Nod2, Npc1l1, Nrap, Nxph2, Oasl2, Ocm, Or10c1, Or10j5,
Or1d2, Or1m1, Or52l1, Otop1, Pask, Patl2, Pcdhb1, Pcdhga11, Pcdhga2, Pcnx3, Pdzd7, Pear1, Pgm3, Phox2a, Pi4k2b, Pin4, Pknox1, Pla2g4a, Pla2r1, Plac8, Plekhg4, Plin4, Pof1b, Popdc2, Pot1a,
Ppp1r27, Prodh2, Prpf3, Prpsap1, Prrg4, Psapl1, Psma8, Pycr2, Pygl, Qprt, Rasgrp3, Rbm4b, Rel, Rfx6, Rhag, Rnf222, Rtl3, Rwdd4a, Ryk, S100a10, Sack1c, Saxo1, Scn7a, Sctr, Sdr42e1,
Sema3b, Setbp1, Sfrp4, Sgpp1, Shcbp1, Shq1, Slamf1, Slc12a3, Slc12a7, Slc15a3, Slc16a12, Slc16a6, Slc25a31, Slc25a47, Slc26a3, Slc35f2, Slc6a18, Slc6a19, Smpdl3b, Smurf1, Spint4, Spn, Spryd4, St6galnac4, Stab1,
Syce2, Tas2r138, TAS2R4, TAS2R41, Tbc1d8b, Tex13b, Tfb1m, Tfpi, Tjp3, Tmc1, Tmem17, Tmem171, Tmem54, Tmprss7, Tnfrsf14, Tnfsf18, Tnni3k, Tph2, Traf3, Trat1, Trpm6, Trpv1, Tshb, Tshr, Tstd2,
Ttbk1, Ucp3, Umodl1, Upk1b, Usp40, Usp42, VN1R4, Vwa5b1, Wdr45, Wdr72, Wnt3a, Wt1, Xpnpep2, Zbtb6, Zcwpw1, Zdhhc4, Zfp263, Zfp341, Zfp503, Zfp641, Zfx, ZNF189, ZNF208, ZNF471, Znrd2

Down-regulated or lower (300):
Tmem132a, Tcap, Chat, Cacna1d, Banp, Mri1, Cbfa2t2, Ndfip1, Madd, Sema3f, Igfbp5, Osbp2, Per2, Mlx, Chd4, Tmem59l, Cul1, Snx18, Glt6d1, Ankrd45, Stat6, Atp6v0b, Snx13, Slc39a4, HMP19,
Dnaaf11, Atp6v0a2, Zmat1, Prkg1, Btf3l4, Dnajb13, Plagl1, Pdxp, Vip, Leprotl1, C16ORF96, Deaf1, Itfg1, Ubl3, Ccl24, Ncaph, Tfcp2, Hp, Prrc2a, Mrpl2, Pabir1, Pcid2, Malt1, Dbr1, Stk25,
Cdc42bpa, Sfrp5, Map3k15, Pef1, Atp6v1d, Eif2ak2, Ap4e1, Rab3a, Gabrg2, Plek, Acot4, Srpx2, Ttc36, Rab17, Slc25a27, Zmiz2, Chga, Ccdc14, Mlf2, Vps37b, Tm4sf1, Alpl, Med12l, Psap, C7ORF25,
Dtx3, Get3, Pcp4, Glra3, Ntrk1, Cd47, Fbxl8, Gjd3, Rab11b, Cib4, Syt1, Rpl7, Ntan1, Tm2d3, mt-Nd3, Cirbp, Ier5l, Ncdn, Emx1, Psmd4, Pdss2, RPS4Y1, Narf, Las1l, Ppp6r3,
Clip2, Lancl1, Trim40, Bhlhe23, Dph2, Rccd1, Gnas, Brwd3, Cd1d1, Tmed10, Agbl5, Srsf11, Dlx3, Pgpep1, Slc19a3, Hspb7, Srgap3, Arhgap45, Plekha4, Wdr41, Arrb2, Ncapg, Efcab6, Rpl10, Ppt2,
Brwd1, Zfp207, Bgn, Rela, Pdha1, Nars1, Cdx1, Mdga1, Nup50, Slc17a9, C16ORF91, Cct2, Syt6, Zfp239, Snapc3, Olfml3, Areg, Upk1a, Kif11, Txndc12, Scarb1, Pirb, Synj1, Slc7a4, H2az2,
Shisa7, Gins2, Pop1, Nipal2, Il23a, Fbxo22, Nap1l5, Morc3, Nktr, Dtx2, Napb, Lzts2, Il1rapl2, Zfyve27, Galnt6, Ttc13, Acta1, Th, Usf1, Snap25, C12ORF55, Ust, Pgm2l1, ZNF91, Ranbp9,
Gprc5a, Whamm, Rassf10, Olfm1, Phc1, Il17f, Hmg20a, Glipr1l2, Prr11, Insrr, Sntb2, Asb2, Nck1, Slc43a3, Slc2a12, Ctbp1, Sos1, Eif2b1, Mdh1, Tmcc1, Mei1, Cryz, Ctps2, Celf2, Zmym6,
Rnf5, Cenpe, Gabbr1, Paf1, Krt18, Ndufb11, OR13C8, Ucn, Cd200r1l, Kdelr1, Dmrtc2, Sec61a1, Cenpk, Tafa2, N4bp2l2, Dtnb, Mpv17l2, Map3k2, Zyg11a, F8, Trim6, Mansc1, Gpr162, Optc, Ttc4,
Emilin1, Polr2d, Ndufs3, Anpep, Ero1a, Dcaf1, Il17b, Pfkl, Ltbp4, Tubb2b, Myl6, Med30, Rangap1, Ccdc68, Igfals, Serpinb8, Rpl6, Pou3f2, Trpa1, Zfp629, Zdhhc24, Agrp, Arf1, C11ORF68, Rplp0,
Armc5, Atat1, Txndc9, Acot1, Tifab, Akap10, ZNF606, Hr, Galnt13, Rc3h1, Igfbpl1, Slc24a3, Peg3, Lrrc52, Il20, Plau, U2af2, Tcea1, Ttyh1, Slc39a7, Trim38, Wfs1, Eif4a1, Smarca2, E2f1,
Gjb2, Srfbp1, Apip, Pnp, Cox19, Ednrb, Lrrc43, Zfp92, Chtf8, Mmp20, Dnaaf4, St6gal1, Tbc1d20, S100a8, Ctsz, Mtfr1, Mapk8ip2, Aco2, Ywhae, Pcgf2, Xrcc4, Pafah1b1, Fbxl5, Abhd12, Fhip1b
